Compound: isradipine
Species: Homo sapiens
Database: DSigDB
Evidence: approved drug, PubChem bioassay activity

Targets (9):
- APAF1 (apoptotic peptidase activating factor 1)
- AHR (aryl hydrocarbon receptor)
- CYP1A2 (cytochrome P450 family 1 subfamily A member 2)
- CYP3A4 (cytochrome P450 family 3 subfamily A member 4): Potency 10.0 uM
- CACNA1D (calcium voltage-gated channel subunit alpha1 D)
- NPSR1 (neuropeptide S receptor 1): Potency 12.5893 uM
- CACNA1C (calcium voltage-gated channel subunit alpha1 C)
- CACNA1S (calcium voltage-gated channel subunit alpha1 S)
- CACNA1F (calcium voltage-gated channel subunit alpha1 F)
